Organism: Homo sapiens
Source: Enrichr library DisGeNET
Set type: genes associated with a disease
Resource: https://www.disgenet.org

Genes (20):
- MTRR (5-methyltetrahydrofolate-homocysteine methyltransferase reductase)
- CYP2B6 (cytochrome P450 family 2 subfamily B member 6)
- HSD11B2 (hydroxysteroid 11-beta dehydrogenase 2)
- SLC10A1 (solute carrier family 10 member 1)
- HSD11B1 (hydroxysteroid 11-beta dehydrogenase 1)
- SSPN (sarcospan)
- SLC22A2 (solute carrier family 22 member 2)
- POU2F2 (POU class 2 homeobox 2)
- TP53 (tumor protein p53)
- LDLR (low density lipoprotein receptor)
- GSTA1 (glutathione S-transferase alpha 1)
- SLC6A3 (solute carrier family 6 member 3)
- CYP3A4 (cytochrome P450 family 3 subfamily A member 4)
- AKT1 (AKT serine/threonine kinase 1)
- NR1H4 (nuclear receptor subfamily 1 group H member 4)
- CYP27A1 (cytochrome P450 family 27 subfamily A member 1)
- HNF4A (hepatocyte nuclear factor 4 alpha)
- KRAS (KRas proto-oncogene, GTPase)
- UTRN (utrophin)
- INSL6 (insulin like 6)

Gene set: Xanthomatosis, Cerebrotendinous
